Phenotype: mitochondrial rho- mutation frequency: decreased (ethidium bromide)
Species: Saccharomyces cerevisiae S288C
Database: Saccharomyces Genome Database phenotype annotations
Parent terms: is a mitochondrial rho- mutation frequency: decreased

Genes whose perturbation gives this phenotype (4):
- TUP1 (chromatin-silencing transcriptional regulator TUP1): null, classical genetics, YPD PMID:34192514
- HRD3 (ubiquitin ligase complex subunit HRD3): null, classical genetics, YPD PMID:34192514
- MSH1 (mismatch repair ATPase MSH1): reduction of function, classical genetics, YPD PMID:34192514
- NDE1 (NADH-ubiquinone reductase (H(+)-translocating) NDE1): null, classical genetics, YPD PMID:34192514; reduction of function, classical genetics, YPD PMID:34192514
